5-Chloro-2-methyl-4-isothiazolin-3-one
Homo sapiens, DSigDB

Evidence: PubChem bioassay activity

Targets (1):
- AR (androgen receptor): Potency 29.8493 uM
